# microtubule cytoskeleton

Organism: Bos taurus
Source: Gene Ontology annotations
Aspect: cellular component
Further genes annotated only to more specific terms: 821
Evidence codes: IBA biological aspect of ancestor; IEA electronic annotation; ISS sequence or structural similarity

The part of the cytoskeleton (the internal framework of a cell) composed of microtubules and associated proteins.

Genes annotated directly (5):
- LYST (lysosomal trafficking regulator): located in, IEA; ISS
- TUBA1B (tubulin, alpha 1b): is active in, IEA; ISS
- SPAST (spastin): colocalizes with, ISS; IEA
- TUBB3 (tubulin beta 3 class III): is active in, IEA; ISS | located in, IEA
- CCNB2 (cyclin B2): located in, IEA; ISS

Genes annotated directly: is active in, IBA | located in, IEA (8):
- BMERB1 (bMERB domain containing 1)
- TTLL8 (tubulin tyrosine ligase like 8)
- CCSER2 (coiled-coil serine rich protein 2)
- RASSF1 (Ras association domain family member 1)
- SEPTIN12 (septin 12)
- TEKT3 (tektin 3)
- TEKT5 (tektin 5)
- MAP7D3 (MAP7 domain containing 3)

Genes annotated directly: located in, IEA (82):
A0AAA9RTL1, A0ABI0NU26, ALMS1, ANAPC7, APC, APC2, AURKB, AXIN1, CAMSAP2, CCNA1, CDC42EP2, CENPE, CEP131, CEP43, CHMP5, CIMIP2A, CIMIP2B, CIMIP2C, CLIP1, CLIP2, CLRN1, CNTRL, CUL3, DIAPH3, DNAI1,
DST, DVL1, DYNLL1, DYNLL2, EML3, EML4, ENKD1, ENKUR, FAM161B, FES, GAS2L3, HAUS3, HDAC6, HMMR, HOOK1, IFT43, INCENP, KATNAL1, KATNB1, KIF18A, KIF20B, KIF2C, KIF3B, KIF5B, KIFAP3,
KLHL5, LATS2, MAP7, MAP7D1, MAP7D2, MAPRE2, MAPRE3, MTUS2, NEK2, PAFAH1B1, PCIF1, PKNOX2, PLK1, PPP1R42, PRC1, RANBP10, SACK1D, SARM1, SEPTIN9, SHTN1, SPAG6, SPATA7, SPRY2, TAOK1, THAP6,
TTBK1, TTBK2, TUBA1A, TUBB, TUBB1, TUBB4A, VPS41

Genes annotated directly: is active in, IBA (32):
AGBL1, AGBL2, AGBL3, AGBL5, ARL2, ARL3, CKAP2, FMN1, GTSE1, KIFC3, LOC614741, LRRIQ1, MAP4, MAST1, MASTL, PSRC1, SEPTIN1, SEPTIN10, SEPTIN11, SEPTIN14, SEPTIN2, SEPTIN3, SEPTIN4, SEPTIN5, SEPTIN6,
SEPTIN7, SEPTIN8, TBCA, TEKT1, TEKT2, TEKT4, WASL

Genes annotated directly: colocalizes with, IEA (4):
ADCY10, CLIC4, EML1, FER

Genes annotated directly: located in, ISS (4):
- CHP1 (calcineurin like EF-hand protein 1)
- GAPDH (glyceraldehyde-3-phosphate dehydrogenase)
- SLAIN2 (SLAIN motif family member 2)
- TUBB2B (tubulin, beta 2B class IIb)

Identifier: GO:0015630
Parent terms: is a cytoskeleton
Child terms with annotated genes: manchette (15); microtubule organizing center (606); spindle (299); microtubule (260); microtubule associated complex (99); cortical microtubule cytoskeleton (1)
